Organism: Caenorhabditis elegans
Source: WormEnrichr library GO Biological Process AutoRIF
Set type: genes linked to the term through PubMed papers that mention both

Genes (21):
cdk-5 ckk-1 cmk-1 crh-1 eat-4 glr-1 lag-1 lag-2 lin-10 lin-12 npr-9 puf-9 rab-6.2 rme-8 snx-1 unc-11 unc-2 unc-3 unc-43 vglu-2 vps-35

Gene set: regulation of AMPA receptor activity (GO:2000311)
